# Gastritis

Organism: Homo sapiens
Source: DisGeNET, all sources
Class: Disease or Syndrome

Score 0.3 or more (2):
- PTGS2 (prostaglandin-endoperoxide synthase 2)
- TNF (tumor necrosis factor)

Score 0.1 to 0.3 (20):
CBLIF, CCL2, NFKBIA, FOXP3, FAS, FASLG, CASP10, LRBA, IL1B, CXCL8, PRKCD, S100A8, SKIC2, TP53, RIPK1, SKIC3, RASGRP1, CLASP1, LAMA1, RNU4ATAC

Score below 0.1, mostly text-mined (270):
TLR4, GAST, IL10, IL1RN, IL17A, TGFB1, CYP2C19, IL1A, IL6, MT-CO2, MTCO2P12, CCKBR, CDH1, CDKN2A, CDX1, DEFB1, EGFR, IL4, LEP, MLH1, MPO, MUC1, MUC5AC, ABCB1, STAT3,
PSCA, MADCAM1, TBC1D9, MIR155, CASP1, CAV1, CD44, CDX2, CSF2, DECR1, DEFB4A, HLA-DRB1, HMOX1, HSPD1, IGH, IL11, IL18, LTBR, MMP9, SELL, SLPI, SOX9, SPP1, TRBV20OR9-2, TERT,
TFF2, TLR2, NR0B2, IL32, ABCB6, EBI3, NOX1, REM1, HSPA14, PLCE1, SMOX, IL33, RBM45, MIR146A, MIR490, H3P10, ABL1, AFP, AGT, ANXA1, APEX1, ARG1, BMAL1, ATP12A, ATP4A,
ATP4B, BAG1, CXCR5, BMI1, KLF5, CACNA1E, CAPG, CAT, CD14, ENTPD1, CD69, CHIT1, CCR6, CRH, CYBA, CYP2C9, CYP3A4, ACE, DEFA5, DMBT1, ATN1, FCER2, FCGR3A, FCGR3B, VEGFD,
FKBP4, FLT4, FOS, FOSB, FTL, FUT2, FUT4, GATA6, GHRH, GRN, GTF2H4, HDGF, HGF, HIF1A, HLA-DPA1, HLA-DPB1, HNF4A, HSPA5, ICAM1, IFNG, IL6ST, IL7, IL15, CXCL10, PDX1,
IREB2, IRF4, ITGAX, JUN, JUNB, JUND, KCNH2, KRAS, LCT, LGALS1, LIF, LYZ, MBL2, CD46, MDH2, MDM2, KITLG, MIP, MMP2, MMP3, MMP7, MMP10, ABCC1, MSH2, NFE2L2,
NFKB1, NFKB2, GNE, NOS2, NT5E, ODC1, SERPINE1, SERPINB2, PITX1, POU5F1, PPARG, MAPK3, PRTN3, PTGDS, PTGS1, RB1, S100A2, S100A9, CCL5, CCL20, SELE, SHH, SMO, SOD2, SST,
STAT1, TFF1, TFRC, TGM2, TNFRSF1A, TRAF1, TXN, UCN, VDR, VEGFA, ARID1A, LGR5, ADAM9, IL18R1, PROM1, BCL10, SOCS3, MSC, ADIPOQ, CHST2, ELMO1, G3BP2, LRPPRC, CDK2AP2, NOD1,
LILRB1, SUB1, RPP14, PSIP1, PTGDR2, ADGRL1, SIRT2, KDM1A, SPART, ADGRL2, SMUG1, CHIA, SIGLEC8, HPGDS, LAMTOR2, SETD2, CD274, POLR1H, DUOX2, IL22, A4GNT, IL23A, SF3B6, GHRL, IL17D,
MBD3, DUOX1, TLR9, KRT20, UGT1A6, L1TD1, RNF43, DEFB103B, MYDGF, GKN1, RETN, CD177, AICDA, IL21, NOD2, TIPE2, VTCN1, RTL10, CLIP4, RABEP2, REG4, TSLP, MUC16, TP53INP1, NOXO1,
HT, IL27, MIR150, MIR203A, MIR210, MIR7-1, MIR9-1, MIR370, PLF, MIR494, MIR193B, MIR499A, POU5F1P3, POU5F1P4, HOTAIR, DEFB4B, COMMD3-BMI1, LINC02605, H3P8, H3P42

UMLS: C0017152
